Organism: Homo sapiens
Source: Rat Genome Database disease ontology annotations
Evidence codes: IAGP association of genotype and phenotype

Genes annotated directly (40):
- NONO (non-POU domain containing octamer binding): IAGP from ClinVar PMID:25741868
- CHD4 (chromodomain helicase DNA binding protein 4): IAGP from ClinVar PMID:25741868
- LRP2 (LDL receptor related protein 2): IAGP from ClinVar PMID:25741868
- SKI (SKI proto-oncogene): IAGP from ClinVar PMID:23023332
- FRMPD4 (FERM and PDZ domain containing 4): IAGP from ClinVar PMID:25741868
- NLGN4X (neuroligin 4 X-linked): IAGP from ClinVar PMID:18189281
- METTL23 (methyltransferase 23, arginine): IAGP from ClinVar; IAGP from ClinVar PMID:25741868
- MT-TL1 (mitochondrially encoded tRNA leucine 1 (UUA/G)): IAGP from ClinVar PMID:10799437
- COL1A2 (collagen type I alpha 2 chain): IAGP from ClinVar PMID:17078022
- ATPAF2 (ATP synthase mitochondrial F1 complex assembly factor 2): IAGP from ClinVar PMID:16199547
- ACTB (actin beta): IAGP from ClinVar PMID:12325076; IAGP from ClinVar PMID:25741868
- CTSK (cathepsin K): IAGP from ClinVar PMID:10074491
- PITX2 (paired like homeodomain 2): IAGP from ClinVar PMID:28492532
- ALG1 (ALG1 chitobiosyldiphosphodolichol beta-mannosyltransferase): IAGP from ClinVar PMID:17576681; IAGP from ClinVar PMID:25741868
- RAC3 (Rac family small GTPase 3): IAGP from ClinVar PMID:25741868
- FOXG1 (forkhead box G1): IAGP from ClinVar PMID:28492532
- ARID1B (AT-rich interaction domain 1B): IAGP from ClinVar PMID:25674384
- LEMD2 (LEM domain nuclear envelope protein 2): IAGP from ClinVar PMID:25741868
- KMT2A (lysine methyltransferase 2A): IAGP from ClinVar PMID:25741868
- DPP6 (dipeptidyl peptidase like 6): IAGP from ClinVar PMID:25741868
- FAM20C (FAM20C golgi associated secretory pathway kinase): IAGP from ClinVar PMID:25741868
- TRPM4 (transient receptor potential cation channel subfamily M member 4): IAGP from ClinVar PMID:21887725
- GCH1 (GTP cyclohydrolase 1): IAGP from ClinVar PMID:25741868
- CYP26B1 (cytochrome P450 family 26 subfamily B member 1): IAGP from ClinVar PMID:25741868
- POR (cytochrome p450 oxidoreductase): IAGP from ClinVar PMID:14758361
- COL4A1 (collagen type IV alpha 1 chain): IAGP from ClinVar PMID:16199547
- GNPTAB (N-acetylglucosamine-1-phosphate transferase subunits alpha and beta): IAGP from ClinVar PMID:16199547
- FBN1 (fibrillin 1): IAGP from ClinVar PMID:16571647
- GARS1 (glycyl-tRNA synthetase 1): IAGP from ClinVar PMID:17101916
- COMMD8 (COMM domain containing 8): IAGP from ClinVar PMID:25741868
- SHANK2 (SH3 and multiple ankyrin repeat domains 2): IAGP from ClinVar PMID:20473310
- ASXL1 (ASXL transcriptional regulator 1): IAGP from ClinVar PMID:16412590
- TUBA1A (tubulin alpha 1a): IAGP from ClinVar PMID:20466733
- XYLT2 (xylosyltransferase 2): IAGP from ClinVar PMID:26027496
- FGFR2 (fibroblast growth factor receptor 2): IAGP from ClinVar; IAGP from ClinVar PMID:10067911; IAGP from ClinVar PMID:11556600; 1 more
- EHMT1 (euchromatic histone lysine methyltransferase 1): IAGP from ClinVar PMID:25741868
- HUWE1 (HECT, UBA and WWE domain containing E3 ubiquitin protein ligase 1): IAGP from ClinVar PMID:25741868
- NFIX (nuclear factor I X): IAGP from ClinVar; IAGP from ClinVar PMID:25741868
- KRAS (KRas proto-oncogene, GTPase): IAGP from ClinVar; IAGP from ClinVar PMID:16474404; IAGP from ClinVar PMID:26854235
- MEGF8 (multiple EGF like domains 8): IAGP from ClinVar PMID:25741868

Genes annotated directly: IAGP from ClinVar (10):
- AFF2 (ALF transcription elongation factor 2)
- CACNA1C (calcium voltage-gated channel subunit alpha1 C)
- ERF (ETS2 repressor factor)
- HIVEP2 (HIVEP zinc finger 2)
- KMT2D (lysine methyltransferase 2D)
- MATN4 (matrilin 4)
- PRMT7 (protein arginine methyltransferase 7)
- SCN8A (sodium voltage-gated channel alpha subunit 8)
- TGDS (TDP-glucose 4,6-dehydratase)
- YY1 (YY1 transcription factor)

Further genes annotated to more specific terms (112):
ADIPOQ, ADRB2, ALPL, ANTXR1, ARID5B, ASXL2, B3GNT2, BCOR, BMP2, BRAF, BRD4, BTNL2, C4A, C4B, CA1, CAT, CCL2, CCN1, CCND1, CD4, CD40, CD40LG, CFTR, CHRNB2, CTLA4,
CXCR4, CYP1A1, DLL4, DNMT1, EIF2AK4, ENG, EP300, EPAS1, ESR2, FAS, FAT4, FCRL3, FGD1, FKBP1B, FLT4, GC, GSTP1, H3-3A, HEY1, HIF1A, HLA-B, HLA-DQA1, HLA-DQB1, HLA-DRB1, HLA-DRB3,
ICAM1, IFIH1, IFNG, IGF1, IGF1R, IL10, IL13, IL17A, IL18, IL1A, IL1B, IL1RN, IL2, IL23R, IL3, IL4, IL6, IL6R, ITGB3, KAT6A, KDR, KIF1A, KMT5A, LTA, MAP3K3,
MMP3, MTHFR, MYH9, NDRG1, NOTCH4, NPC1, OGG1, OGT, PDCD1, PIK3CA, PPARG, PTGS2, PTPN11, PTPN22, RNASET2, RSPO4, SBDS, SCD, SERPINE1, SLC17A5, SLC18A1, SLC2A1, STAT4, STAT6, TG,
TGFB1, TNF, TNFRSF8, TNFSF8, TP53, TPO, TRIT1, TSHB, TSHR, VDR, VEGFA, VHL

Disease: orbital disease
An adnexa disease that is located in the eye socket.
Identifier: DOID:930
Synonyms: exophthalmos; orbital diseases; proptoses; proptosis
Parent terms: is a bone disease; is a eye disease; is a eye adnexa disease
Child terms with annotated genes: enophthalmos (2); Graves' disease (74); capillary hemangioma (39); Raine Syndrome (1)
